absent auditory bulla
Mus musculus, Mouse Genome Informatics, Mammalian Phenotype annotations of single-gene genotypes

absence of the hollow bony structure normally found on the ventral, posterior portion of the skull that encloses parts of the middle and inner ear; in most species, it is formed by the tympanic part of the temporal bone

Identifier: MP:0030161
Parent terms: is a abnormal auditory bulla morphology

Genes whose perturbation gives this phenotype (1):
- Eya1 (EYA transcriptional coactivator and phosphatase 1): Eya1<tm1Rilm>/Eya1<tm1Rilm> PMID:10471511
